# Gramd1a

Organism: Mus musculus
Source: miEAA, miRTarBase mature

microRNAs (2):
- mmu-miR-301b-3p
- mmu-miR-17-5p
